Organism: Mus musculus
Source: MSigDB 2026.2.Mm, Mammalian Phenotype Ontology

Members (108):
- Cct2 (chaperonin containing TCP1 subunit 2)
- mt-Nd6 (NADH dehydrogenase 6, mitochondrial)
- Arl2bp (ADP-ribosylation factor-like 2 binding protein)
- Cdh23 (cadherin related 23 (otocadherin))
- Slc1a7 (solute carrier family 1 (glutamate transporter), member 7)
- Aipl1 (aryl hydrocarbon receptor-interacting protein-like 1)
- Cep78 (centrosomal protein 78)
- Pde6a (phosphodiesterase 6A, cGMP-specific, rod, alpha)
- Enkd1 (enkurin domain containing 1)
- Ptpn6 (protein tyrosine phosphatase, non-receptor type 6)
- Tub (TUB bipartite transcription factor)
- Grm1 (glutamate receptor, metabotropic 1)
- C3 (complement component 3)
- Cwc27 (CWC27 spliceosome-associated protein)
- Myo7a (myosin VIIA)
- Tyr (tyrosinase)
- Samd7 (sterile alpha motif domain containing 7)
- Mfrp (membrane frizzled-related protein)
- Gpr75 (G protein-coupled receptor 75)
- Ush1c (USH1 protein network component harmonin)
- Lrit3 (leucine-rich repeat, immunoglobulin-like and transmembrane domains 3)
- Cnga3 (cyclic nucleotide gated channel alpha 3)
- Crx (cone-rod homeobox)
- Nrl (neural retina leucine zipper gene)
- Cox14 (cytochrome c oxidase assembly protein 14)
- Gt(ROSA)26Sor (gene trap ROSA 26, Philippe Soriano)
- Ttll5 (tubulin tyrosine ligase-like family, member 5)
- Adamtsl4 (ADAMTS-like 4)
- Tmem218 (transmembrane protein 218)
- Tlcd3b (TLC domain containing 3B)
- Slc38a8 (solute carrier family 38, member 8)
- Kl (klotho)
- Rpgrip1 (retinitis pigmentosa GTPase regulator interacting protein 1)
- Adrb2 (adrenergic receptor, beta 2)
- Asrgl1 (asparaginase like 1)
- Mtnr1a (melatonin receptor 1A)
- Rpgr (retinitis pigmentosa GTPase regulator)
- Yap1 (yes-associated protein 1)
- Nmnat1 (nicotinamide nucleotide adenylyltransferase 1)
- Nphp1 (nephronophthisis 1 (juvenile) homolog (human))
- Rpe65 (retinal pigment epithelium 65)
- Prph2 (peripherin 2)
- Opn1mw (opsin 1 (cone pigments), medium-wave-sensitive (color blindness, deutan))
- Fkrp (fukutin related protein)
- Slc4a5 (solute carrier family 4, sodium bicarbonate cotransporter, member 5)
- Cx3cr1 (C-X3-C motif chemokine receptor 1)
- Slc1a3 (solute carrier family 1 (glial high affinity glutamate transporter), member 3)
- Pnpla2 (patatin-like phospholipase domain containing 2)
- Pcare (photoreceptor cilium actin regulator)
- Rab28 (RAB28, member RAS oncogene family)
- Pcdh15 (protocadherin 15)
- Grk1 (G protein-coupled receptor kinase 1)
- Cerkl (ceramide kinase-like)
- Glra1 (glycine receptor, alpha 1 subunit)
- Mir183 (microRNA 183)
- Cnga1 (cyclic nucleotide gated channel alpha 1)
- Reep6 (receptor accessory protein 6)
- Agpat3 (1-acylglycerol-3-phosphate O-acyltransferase 3)
- Epor (erythropoietin receptor)
- C3ar1 (complement component 3a receptor 1)
- Cacna1f (calcium channel, voltage-dependent, alpha 1F subunit)
- Eml1 (echinoderm microtubule associated protein like 1)
- Cfap418 (cilia and flagella associated protein 418)
- Adam9 (ADAM metallopeptidase domain 9)
- Grn (granulin)
- Rp1 (retinitis pigmentosa 1 (human))
- Lpcat1 (lysophosphatidylcholine acyltransferase 1)
- Fscn2 (fascin actin-bundling protein 2)
- C5ar1 (complement component 5a receptor 1)
- Fam161a (family with sequence similarity 161, member A)
- Atf6 (activating transcription factor 6)
- Bsg (basigin)
- Cep250 (centrosomal protein 250)
- Tubgcp4 (tubulin, gamma complex component 4)
- Mapk8 (mitogen-activated protein kinase 8)
- Grm6 (glutamate receptor, metabotropic 6)
- Hcar1 (hydrocarboxylic acid receptor 1)
- Fam151b (family with sequence similarity 151, member B)
- Ctnna1 (catenin alpha 1)
- Mef2d (myocyte enhancer factor 2D)
- Prom1 (prominin 1)
- Hadha (hydroxyacyl-CoA dehydrogenase trifunctional multienzyme complex subunit alpha)
- Sirt6 (sirtuin 6)
- Slc24a1 (solute carrier family 24 (sodium/potassium/calcium exchanger), member 1)
- Epg5 (ectopic P-granules 5 autophagy tethering factor)
- Gnat2 (G protein subunit alpha transducin 2)
- Rho (rhodopsin)
- Cyp4v3 (cytochrome P450, family 4, subfamily v, polypeptide 3)
- Rtbdn (retbindin)
- Impg2 (interphotoreceptor matrix proteoglycan 2)
- Tshr (thyroid stimulating hormone receptor)
- Rbp4 (retinol binding protein 4, plasma)
- Rp2 (retinitis pigmentosa 2 homolog)
- Lztfl1 (leucine zipper transcription factor-like 1)
- Hsp90aa1 (heat shock protein 90, alpha (cytosolic), class A member 1)
- Rs1 (retinoschisis (X-linked, juvenile) 1 (human))
- Cfh (complement component factor h)
- Sod1 (superoxide dismutase 1, soluble)
- Clcc1 (chloride channel CLIC-like 1)
- Hkdc1 (hexokinase domain containing 1)
- Lrp5 (low density lipoprotein receptor-related protein 5)
- Iqcb1 (IQ calmodulin-binding motif containing 1)
- Stra6 (stimulated by retinoic acid gene 6)
- Trpm1 (transient receptor potential cation channel, subfamily M, member 1)
- Pitx2 (paired-like homeodomain transcription factor 2)
- Fmr1 (fragile X messenger ribonucleoprotein 1)
- Sdccag8 (serologically defined colon cancer antigen 8)
- Irf3 (interferon regulatory factor 3)

Set: MP_ABNORMAL_ELECTRORETINOGRAM_WAVEFORM_FEATURE
any anomaly in the pattern of the graphic record of the integrated ensemble response from many vision related neuronal and glial populations as a consequence of the serial processing within the retina, represented as changes in voltage over time after visual photonic stimulation
Exact source: MP:0012029
